PMC3228557-1471-2164-12-463-S3.XLS-HIP1Si HIPPI dn-Gene Symbol
Homo sapiens, Enrichr library Rummagene signatures

Study: PMC3228557
Set type: gene sets mined from supplementary tables of open-access papers
Resource: https://rummagene.com/

Labelled down (683):
TBC1D8B, ZNF585A, BRS3, SLC1A1, RECQL4, GCN1, NEB, HADHB, UTP14C, TAC1, MUC5AC, KIR3DS1, ANGPTL1, IL10RB, SERINC5, JAK3, PRR5, SNRNP48, PSG4, IFT38, ASB9, LHCGR, ABTB1, SLC22A13, KIF4B,
HMGB3, CDON, CLRN3, TMEM254, ELAC2, SPEM1, CDC42SE1, ATRNL1, UBL4A, RNF139, LILRA2, INTS7, KIR3DL1, TTLL11, POFUT1, APOBEC3H, PSG8, SIPA1, S100A2, SLC17A1, DUOXA1, PHF7, ANK1, MAGEA2, ZNF600,
OR51G2, ZNF174, COL23A1, GOLGB1, KIR2DL5B, ATP2B4, NRXN1, GTPBP1, BRCA1, CNN3, KIR2DP1, PIM1, PHF2, RAVER2, PTPRC, HDHD5, ELP5, FGR, NFIL3, EDDM3B, HOXB2, MS4A1, IL1RAPL1, OSBPL1A, APOBEC3F,
GPS2, SUOX, TENT4A, KIR3DL3, PIWIL2, OGG1, SLC11A2, ASL, GPNMB, AQP8, KCNC2, CEACAM1, RBBP6, ID3, TSPAN2, SLC7A6, NECTIN1, LNPEP, MMP16, NPY2R, NKIRAS2, SH3BP1, FGFR1, HSPH1, CAST,
STK11IP, ACR, NID1, CPB2, IL6ST, SLC2A8, SPOCD1, BEND2, KCNN4, MAGEA6, UGGT1, COMMD1, CYP4A22, ADAR, LILRB5, PSG7, LILRA1, KCNJ4, MAZ, POLE, EYA1, DNMT1, SLC25A12, NF1, SMUG1,
NOX4, KNG1, SYNE1, CCL8, MYH8, UTP14A, LRP1B, SRSF10, GIPC2, NINJ1, NTSR1, ARHGEF5, SERPINA1, ARHGAP40, RAD50, LUZP2, NCAM2, KIR2DL2, DUSP6, EXOC3L2, MAGEA10, KIR2DS1, FADS2, LILRB2, EIF2AK2,
CD84, TAS1R1, SENP3, MKRN2, ITPKC, HMCN1, CFB, LRP8, NECAB1, MR1, PCGF1, YES1, RIDA, PRSS12, LRCH2, FAM209B, CD2BP2, IGFBP5, TFPI, SULT1B1, ITLN2, GATA3, INPP5D, WTIP, ACP1,
CBX4, NCOA1, WDR31, SP140L, RPRD1B, CCN2, CHCHD2, OSBP, ARHGAP17, FAM131C, DRD5, CDYL, PDE4B, ATR, ABCA13, APOBEC3B, PHB2, FGF16, BDKRB2, HOXB3, YY1AP1, MAGEA2B, ZMYM5, ASPH, BATF3,
RBL2, TTC29, NRG2, CACNA1A, SLC7A2, VCAN, IL17RB, TPM3, USH1C, CIZ1, CNTF, CA9, ADH5, CYP3A43, MAGI1, THEMIS, TMEM177, TMEM127, PHF6, PLAG1, KIR2DS2, DGKB, SCN2A, ERAL1, MRPS6,
TRIP10, VPS53, ACAA2, RPEL1, CCDC14, IGFBP6, PURG, PTOV1, ABHD16B, COL4A3, RAB12, POLR2K, CEACAM21, F9, RGS17, MFAP4, GASK1B, RPP38, GEN1, NR2C2, SLC24A4, SSTR2, ZP2, NT5DC3, PTBP2,
NDUFB2, FNDC3B, AKAP9, PNPLA3, FPR1, CYP4A11, MAGEA8, IL18R1, CASK, RHOQ, WDR45, IL17F, CALHM6, HMGB2, PSG6, OR52N5, NR1H4, CEACAM6, GPS1, TREX1, PAK1, BRWD3, KTN1, TRMT10B, GNRHR,
CNGB3, PRKAR2B, SHANK1, NLGN4X, CLCN5, KIF15, CRH, PLD1, IL1B, ANXA5, FBXO9, BSN, MBD2, AVL9, FMO2, KIR2DS5, STAU2, CTPS2, HBE1, TAF1, N4BP1, BLOC1S6, LRRC47, NMNAT1, OGT,
NUB1, TCAP, PPP1R12B, PRKN, RIBC1, NPHS2, APOBEC3G, APOBEC3D, HOMER3, RLN1, ADCY4, GSR, PI4K2A, CTSW, GPR15, MYB, ORC5, GABRA2, CFAP91, GTSE1, CYRIB, CEACAM5, ITFG1, RLN2, DCT,
SLC31A1, CLCN7, SERPINB11, COL18A1, PSG1, ZNF236, PTPRT, SLC4A1, PNO1, GNA15, MAGEA4, PTPRD, CCDC7, PSG9, GRB10, EAF2, ZNF276, OXR1, DUSP3, FSCB, RNMT, CBLB, DCLK1, ADH7, ARVCF,
OR2C1, OR10Z1, SLC15A2, CHCHD2P9, GRM3, ARHGAP30, CBL, NOD1, VPS41, PEG3, SLC14A2, GLDC, HOXB1, TSLIG3A, WHAMM, EXOC1, EGR1, CHD2, MTMR3, CCDC22, ERC2, ARSJ, C1QTNF7, TSC22D2, TNFRSF19,
USH1G, IKZF5, ZNF45, TOR1B, CEP57, KDM3B, DSN1, KIR2DL3, TMEM184B, FAM135B, TAF1L, TTN, ADAMTS13, PLCG2, IL13, CSF2RA, CDKN1B, CATSPER2, TMEM18, PDHA2, MOGAT2, DNASE1, NEK1, MYCT1, CEACAM7,
ABCB8, LILRA6, SAG, IFNAR1, CD300A, SPAG11A, NSMCE1, DST, IL17RD, LAMB3, NUP42, FSHR, RUNX1, IL15RA, PTGER3, CD3E, RBX1, MAP1A, KIR2DS4, FGF10, CKAP2, BTG4, CASP8, CCDC78, DDX28,
TARBP2, ENTPD3, ZNF493, SLC19A1, ADCY1, GALNTL5, MAGEA1, RBM41, DENND2C, HPCAL4, ACAN, FES, MATR3, SPAG11B, MAGEA12, NT5C2, PKP4, XRCC4, KIF4A, PDZD9, MPDZ, FAM32A, PRDM8, POLR3GL, GARIN2,
ITLN1, ASB13, TESMIN, MOG, MMP17, GPD2, TLR6, RIN3, ZNF462, COCH, STOML1, PSG3, SSR4, GALR1, TIMELESS, ITPR3, KCTD14, FAAH, APOL6, ATP9B, PAX8, MUC13, CD38, TBX2, KIR2DL4,
RPE, KRCC1, FBXL4, SERPINF2, VCAM1, CES1P1, TARBP1, APCS, PRG4, URI1, RUFY3, TIMD4, LRP1, CADM3, TPBG, SEC31A, RGS3, CDS1, OSMR, RGS13, FZD6, LILRB1, HNF1B, GDF10, NOL8,
ATOSA, ZMYM1, SST, TFPI2, POSTN, KLRG2, MTFR2, OPRK1, PRLR, NLGN4Y, WDFY2, MED16, B3GALNT2, TTC14, TBX18, MEPE, SHROOM2, MS4A2, ITIH6, LILRA4, WDFY4, KIR3DP1, DFFB, BCL7C, BUB1B,
ACSS2, CLEC5A, DNAJC11, MUTYH, ACOT7, REPIN1, IL15, SRSF4, ALLC, ATP6V0E1, CLCN1, SLC23A1, ZCCHC8, IQCH, AFM, ZMYND10, NUDT2, CYP3A5, CILK1, GNAT1, XRCC6, CCDC124, ERG, EDDM3A, MCM2,
TMPRSS2, KCNN1, GAMT, PSPN, RIPK3, CCDC134, TIRAP, LGALS8, KLHL1, FKBP4, FRS2, VTI1A, KAT6B, KIR2DL5A, ARHGAP24, KIR3DL2, BTLA, P2RX6, MAGEA9, CD3G, ZBTB17, FMR1, SPO11, EGLN1, FKBP5,
RAB5A, MIS18BP1, CEND1, KPNA3, KRTAP27-1, ZNF585B, ZNF277, PLPP1, NME3, MAGEA3, KIR2DL1, CCDC54, MAGEA9B, SULT1E1, MAOA, PFN1, SP140, HCN1, SZRD1, TAS2R16, SPINT1, FXR1, NR5A2, CARTPT, EXOSC6,
ERMAP, FAM50B, BIRC6, CACNG5, PIK3C2A, CFAP58, RALGAPB, TLR7, BABAM2, NEU3, FAM209A, HTT, LSM14A, GPX5, CYB561A3, LILRA3, CALML4, NUAK1, CREB3L2, DPP9, PTPN4, MCM3AP, CCDC136, C5AR2, ATP6V0A2,
UBR3, PPP1R1A, YAP1, HSD17B6, LTBP1, CST8, CALD1, ARL4C, SLC30A10, FAM171B, TXNRD1, EID2, PSMD1, INTU, ARHGAP29, RAB38, MCRS1, RPGR, LSS, CD163, DCAF10, EIF4EBP2, GNA12, GRM7, CORO1C,
NKX6-3, MRPS5, LRP3, HERC6, CYLD, GON4L, ADAM22, CES1, PAM, ARMC8, GABRB1, ASTN2, SATB2, KCNS3, ASS1, RAPH1, SSTR3, CXCR4, RCAN3, NTRK3, HMG20A, KIR2DS3, MAGEA11, TMEM126B, ATP1B2,
ETFDH, CETN1, TRIM23, PARP6, SLC15A4, CFAP161, CYP39A1, TBCK
